# K6-linked polyubiquitin modification-dependent protein binding

Organism: Homo sapiens
Source: Gene Ontology annotations
Aspect: molecular function
Evidence codes: IDA direct assay

Binding to a protein upon poly-ubiquitination formed by linkages between lysine residues at position 6 in the target protein.

Genes annotated directly (2):
- MINDY2 (MINDY lysine 48 deubiquitinase 2): enables, IDA PMID:28082312
- UBXN1 (UBX domain protein 1): enables, IDA PMID:20351172

Identifier: GO:0071796
Parent terms: is a polyubiquitin modification-dependent protein binding
